Organism: Homo sapiens
Source: Enrichr library Reactome 2022
Set type: genes taking part in a curated pathway
Resource: https://reactome.org/download-data

Genes (62):
- AREG (amphiregulin)
- CDC25C (cell division cycle 25C)
- H2AB1 (H2A.B variant histone 1)
- H2AC14 (H2A clustered histone 14)
- H2AC19 (H2A clustered histone 19)
- H2AC20 (H2A clustered histone 20)
- H2AC4 (H2A clustered histone 4)
- H2AC6 (H2A clustered histone 6)
- H2AC7 (H2A clustered histone 7)
- H2AJ (H2A.J histone)
- H2AX (H2A.X variant histone)
- H2AZ1 (H2A.Z variant histone 1)
- H2AZ2 (H2A.Z variant histone 2)
- H2BC1 (H2B clustered histone 1)
- H2BC11 (H2B clustered histone 11)
- H2BC12 (H2B clustered histone 12)
- H2BC12L (H2B clustered histone 12 like)
- H2BC13 (H2B clustered histone 13)
- H2BC14 (H2B clustered histone 14)
- H2BC15 (H2B clustered histone 15)
- H2BC17 (H2B clustered histone 17)
- H2BC21 (H2B clustered histone 21)
- H2BC26 (H2B clustered histone 26)
- H2BC3 (H2B clustered histone 3)
- H2BC4 (H2B clustered histone 4)
- H2BC5 (H2B clustered histone 5)
- H2BC9 (H2B clustered histone 9)
- H3-3B (H3.3 histone B)
- H3C13 (H3 clustered histone 13)
- H3C7 (H3 clustered histone 7)
- H4C15 (H4 clustered histone 15)
- KDM1A (lysine demethylase 1A)
- KDM4C (lysine demethylase 4C)
- KLK2 (kallikrein related peptidase 2)
- KLKB1 (kallikrein B1)
- MYH10 (myosin heavy chain 10)
- MYH11 (myosin heavy chain 11)
- MYH14 (myosin heavy chain 14)
- MYH9 (myosin heavy chain 9)
- MYL12B (myosin light chain 12B)
- MYL6 (myosin light chain 6)
- MYL9 (myosin light chain 9)
- NCOA2 (nuclear receptor coactivator 2)
- PDPK1 (3-phosphoinositide dependent protein kinase 1)
- PKN1 (protein kinase N1)
- PKN2 (protein kinase N2)
- PKN3 (protein kinase N3)
- PPP1CB (protein phosphatase 1 catalytic subunit beta)
- PPP1R12A (protein phosphatase 1 regulatory subunit 12A)
- PPP1R12B (protein phosphatase 1 regulatory subunit 12B)
- PPP1R14A (protein phosphatase 1 regulatory inhibitor subunit 14A)
- REXO2 (RNA exonuclease 2)
- RHOA (ras homolog family member A)
- RHOB (ras homolog family member B)
- RHOC (ras homolog family member C)
- RNASE1 (ribonuclease A family member 1, pancreatic)
- YWHAB (tyrosine 3-monooxygenase/tryptophan 5-monooxygenase activation protein beta)
- YWHAE (tyrosine 3-monooxygenase/tryptophan 5-monooxygenase activation protein epsilon)
- YWHAG (tyrosine 3-monooxygenase/tryptophan 5-monooxygenase activation protein gamma)
- YWHAH (tyrosine 3-monooxygenase/tryptophan 5-monooxygenase activation protein eta)
- YWHAQ (tyrosine 3-monooxygenase/tryptophan 5-monooxygenase activation protein theta)
- YWHAZ (tyrosine 3-monooxygenase/tryptophan 5-monooxygenase activation protein zeta)

Gene set: RHO GTPases Activate PKNs R-HSA-5625740
